Organism: Mus musculus
Source: miEAA, MNDR mature

microRNAs (1):
- mmu-miR-155-5p

microRNA set: Mycobacterium tuberculosis, susceptibility to infection
